Organism: Homo sapiens
Source: ChEA3 tissue library, pancreas
Content: genes co-expressed with the factor in samples of this tissue

Co-expressed genes (300):
MLXIP FHIP2B USP20 MINK1 ZNF862 SGSM2 CXXC1 MAU2 CHD3 TESK1 HIP1R SGSM3 SPPL2B ZSWIM8 TNS2 ACAP3 SIN3B TOM1L2 TUBGCP6 PLA2G6 MAN2C1 DENND4B ULK3 SH2B1 RP11-514P8.6
CUL9 TYK2 SCARF1 MTATP6P1 LZTR1 ATN1 SNED1 HEXD ATP13A1 TEPSIN MLLT6 DOCK6 HECTD3 TMEM259 RING1 AKAP17A TLE2 ABCA2 MAST3 CHKB ACE PACS2 PPP1R12C APBB3 ARHGEF1
SHC2 PIP5K1C MAPK8IP3 TSC2 CABIN1 AGAP6 NBEAL2 FAM193B LLGL2 FCSK ZNF513 ZMIZ2 GRAMD1A MIB2 PLEKHA6 TNFRSF14 CPT1B AC255361.1 MZF1 NOTCH4 TMEM175 HDAC10 PHF1 MT-ND4L ZNF692
CROCC PNPLA7 ECHDC2 LENG8 PPIL2 AP1G2 WASH2P ATG16L2 CRTC2 FHOD1 TECPR1 TRAPPC14 CLASRP TBC1D17 NPEPL1 MYO15B MT-ND5 WDR6 RFX1 MNT PHYKPL ADAMTS10 IL17RC TCIRG1 GGA1
TP53I13 RAB11FIP3 TAF1C GABBR1 CALCOCO1 PILRB ANO8 MT-ATP6 RP11-274B21.3 ZNF276 ACADVL TMEM63A KMT2B DGKQ CICP14 ARFGAP1 MT-ND6 TTLL3 CLK2 NXF1 ZNF316 NEURL4 CDK10 FLT4 NEIL1
IDUA EML3 MAN2A2 SLC49A3 AGAP5 PPP2R5B UBA7 NUMBL TSPOAP1 BCL3 NFIC AGAP3 VASH1 PLXNB1 ABHD17A POU6F1 ABTB1 FAAH KANK3 PLXNA3 ARHGEF10L HIC1 ENG DMPK UBALD1
ACIN1 TLE5 EXOC3L1 HGS COG7 CC2D1A SH3GL1P3 PICK1 RABEP2 RALGDS WASH7P IFFO1 RHOT2 INTS3 SH3GLB2 ENGASE ZDHHC8 INPP5E YJU2B WASH6P EXOC3L2 PER1 MIGA2 IL4R ARRDC1
ZSWIM4 SELENOO FBXO31 STAT6 AP3D1 CORO7 MT-CYB D2HGDH ANKRD11 NUMA1 PNPLA2 CIC INTS11 BBS1 MAP2K7 MTMR9LP PKD1 ARHGEF40 PTPN23 NPIPB3 KIFC2 CBX7 SHFL SLC8B1 POLRMT
MCOLN1 DTX1 CDK5RAP3 KCTD13 CTBP1 NISCH RAB40C MROH1 NOXA1 AHSA2P SRRM2 NPIPA1 CNKSR1 ASB16 PLEKHH3 AGAP9 RP5-966M1.6 NPIPB5 MED24 RAMP3 MAST2 REXO1 VPS39 CFAP410 AKAP8L
ADAMTSL2 CLCN7 MARK2 ARHGAP1 LCAT FCHSD1 CEP170B AHDC1 LIME1 LRRC75B SCNN1D TIE1 ARRDC2 DENND6B AGER MT-ATP8 FRS3 FHIP1B ZER1 VPS9D1 ZDHHC1 FASTK ANKHD1-EIF4EBP3 ADCY4 ELMO3
EZH1 MED15 DGKZ ZBTB47 SNRNP70 LZTS2 RP11-1212A22.4 CHKB-CPT1B CRACR2B CCDC57 ABCC3 NFATC4 MATCAP1 CENPT SLC39A13 DLL4 RUSF1 TRABD ANKRD13D GBA2 LRSAM1 BICDL1 ADAMTS13 MGRN1 LDB1
ZBTB7B PLXDC1 MYL5 SPSB3 KIFC3 ZBTB48 TMEM198B CAPN3 PFKL AC093838.4 SBNO2 DNAH1 GDI1 SAP25 TRAF1 ELF3 TBC1D9B MTSS2 ANAPC2 HID1 PRR12 LMTK1 CPLX1 CYP2D6 UNC5CL

Transcription factor: CAMTA2 (calmodulin binding transcription activator 2)
